Transcription factor: CDK7 (cyclin dependent kinase 7) (part 3 of 4)
Species: Homo sapiens
Database: TFLink, small- and large-scale evidence

Targets, continued:
NFIB, PXDN, ASS1, NECTIN2, TGFBR3L, RDH14, PICALM, MAML2, PIP4K2C, FAM3A, MZB1, ATF6B, ARHGAP21, PFKL, ATG4B, MGA, ARHGAP9, RAC2, CCDC107, MXD4, HNRNPA3, RBM12, ZNF783, BMERB1, ATP2A1,
MTDH, WDR41, GNL3, MZT2A, RXRB, TTI1, UBE2E3, SETD1A, WIPI1, KCNH7, RPL22L1, FGR, LLGL1, LRRC34, TSGA10, FANCI, MIER1, FTCD, ATP5F1A, PLEKHH3, EIF3M, CDC45, CCDC3, NQO1, CNOT3,
PIERCE2, HAPSTR1, SUPV3L1, CTNNBL1, SHC3, EMB, HERC1, AP3B1, ATPAF1, EIF5B, ZNF620, SEMA4F, ATF6, NIP7, MYO1D, CFAP58, C1orf198, ANKRD26, UBR5, MRPL19, GGACT, TRPM4, CSNK2A2, PMAIP1, SOX8,
ISG20L2, CYB5R4, NCAM2, C16orf95, TUBG1, SPRY2, TMEM132B, EIF2S3, VPS13B, MESD, KMT2C, PPP1CC, CSNK2B, OSTC, PLAAT4, TSPAN19, EMC4, CCDC39, LARP1B, BRD9, LRP11, TASL, GH2, GABPA, GDAP2,
KCNN2, HS3ST3B1, EML3, GSDMD, DYNLT2B, UBAC1, GALNT4, CPED1, NUCKS1, CLK3, TBP, NEURL4, RASIP1, ATAD3A, ELAC1, FBXW5, TRIM23, BMPR1A, DGCR8, C16orf46, NOP56, PLAGL2, ZFP64, SHPK, TEN1,
TREX2, YAP1, ZNF562, HNRNPL, WNT7B, NFXL1, ZSCAN29, ANO6, CCNI2, STRA6, PUM1, P2RX4, COMMD4, SURF6, TMEM131, PURB, USH1G, PCBD2, NMT1, TLN1, SLC25A53, MTG1, BTF3L4, LIMK1, DNM3,
CYB561D1, PROS1, SCN8A, SLC39A9, NMNAT1, PSME2, GRSF1, PRPF38A, LARP7, PBRM1, PDZD11, PLEKHB2, CENPU, CRIP1, OTUB1, RASSF7, UACA, CARS2, CCNI, NDUFB11, TAF9B, OGDHL, NUCB1, CDK5RAP2, SPDYA,
MIIP, UPF2, APBA3, RAN, TAX1BP1, BAG3, NLRC4, MCUR1, GMNN, UBB, SMC3, SPG7, HACE1, LRRC9, THAP5, CDR2L, GLE1, PRDX6, PSMA2, FBXO4, SYP, MELK, ARFIP2, HLA-A, TRAF3IP2,
CD3G, KIAA0753, TBC1D10A, SLC30A6, TSHZ3, FUBP3, NDE1, ZNF668, FANCD2, ARRDC2, BNIP2, ZNF491, HDGF, SMARCA4, COQ8B, KRT10, ZNF28, ZBED6, PPWD1, VAMP8, HDHD3, SEC11A, KCNIP3, B4GALT4, SMPD1,
ZZZ3, HS3ST4, ABAT, SLC44A2, ZNF665, FTSJ3, NGDN, SEC14L2, STRADB, TRAT1, LIAS, YPEL5, QNG1, ABCC2, SMAD3, TKTL1, TMEM63B, ATP23, H2AX, SFPQ, IMMT, NEURL3, RPL34, GTF3C5, TMEM161B,
SPNS1, TIMM23, HID1, POMK, SLIT2, RPL36, DAGLA, CEP162, SNRNP27, KLHL32, MCM7, MYC, PPP4R4, RNF114, BMI1, ETFRF1, CPOX, KNL1, ELOA, CCDC152, MORC3, SIRT7, PSME4, ISL2, GADD45A,
DIRAS2, GZF1, MRI1, ULBP1, CNOT6, ZNF613, BUD23, EVI2A, BCL10, NDUFAF7, ZBTB21, CILK1, MGRN1, ZNF784, ZNF175, CNBD2, KCNJ5-AS1, MYADM, GK, LEPROTL1, CACYBP, CBX2, MSN, PARG, SOX12,
PEX5L, MIGA1, PUDP, COA6, ABHD14A-ACY1, CERS4, ZNF549, PAK1, ARFIP1, NFATC2, AK3, ATF7, HDHD5, ISOC1, R3HCC1, CBFA2T3, TMEM14C, BUB3, SAAL1, CDC42BPA, UBAP2L, ZNF714, KLC4, IKZF5, MTRF1L,
DENND5A, TIGD6, FRS2, SCYL2, CLDN22, DNAJC6, RRP12, CENPC, PKN3, USP5, TMEM163, ZSCAN31, DIP2A, WNT5A, ZNF14, RHBDD3, ZNHIT6, HELZ, SLC29A2, COMMD3, ARHGAP42, HSPA4L, NOSIP, GIMAP6, DHX57,
ZNF770, NCK2, PEPD, KCNH1, DDX52, ZNF93, GOLM2, ACSF3, MICAL1, RGP1, UBA2, GNA15, ZNF91, RALBP1, HMGXB3, NPTN, PPFIA3, SLCO4A1, USE1, IRAK1BP1, ESS2, KLHL2, PMF1, MRS2, PROSER3,
MKLN1, FAM24B, PIM2, MX2, SLX4IP, CACFD1, PSMA8, CFTR, DCAF12, PHF1, PTOV1, IGLV2-14, PASK, DAB2, SRPRB, DAPK3, KRABD3, USP4, TMED10, INPPL1, ZNF34, EDC3, DDX10, JPT2, PDE3B,
MXI1, ZNF335, ITGA2B, MTMR12, ANXA7, KCTD9, MECR, NSUN3, ZNF146, BAHCC1, ACSM1, FNIP1, CCDC42, ESCO1, CACTIN, RPL36A, SERTAD1, KIRREL2, CORO7, MAN1A2, UBXN2B, PRMT1, LINC02693, CC2D1B, ARL1,
ST7L, ABL2, ASTE1, YIPF7, TMEM170B, COQ7, SPTLC2, GBP3, ZBTB33, TWNK, ELAPOR2, SENP3, TMEM106A, NRARP, ATXN7L1, VPS13C, UBE2Q2, TLNRD1, TRBV9, TRIM45, HMBS, ZNF169, ZNF671, ZNF280D, PCCB,
AFG2B, OAS3, MRPL57, CSK, RPL21, NDUFS1, ZDHHC6, C12orf60, C3orf36, RNASET2, UBE2G1, PNN, TMEM259, PTPRG, NFU1, WASHC5, INTS2, NME7, GNG7, CDS2, VDAC3, RAB40C, APBA1, SDHB, ANKRD44,
MMP23B, TMED4, TTL, ITGB1, ZCCHC8, UNG, ISY1, NLN, UTP11, PPP2R5E, UBE2W, ZNF699, MREG, SPATA6, IPPK, KCNK13, ALMS1, SLC39A3, FABP5, LRRC36, ZNF592, ANKRD16, NOP9, MAD2L1BP, LMO2,
LIN7C, UNC13B, MATCAP2, ANKRD34A, ZKSCAN4, SLC5A6, RDH10, PHACTR4, CAMSAP3, WDR33, EPDR1, SMKR1, BAD, POU2F3, CCNJL, INSIG2, NRN1, NTAN1, GIPC1, TUBGCP5, NEURL1B, MKRN2, SEMA7A, AGO2, NCLN,
SIPA1L1, GRAMD1C, MOCS1, TTF1, HIP1, B4GALT7, ZNF398, ETV6, CAPRIN1, TRAIP, TCAF1, GFPT1, RPF1, C18orf54, JMJD1C, SPCS2, ZBTB1, LDAF1, VAMP3, ATG4D, SUCLG2, IFNAR2, HEYL, THAP8, VKORC1L1,
LYSMD3, SNX12, CYREN, FGD3, SLC30A9, HACD3, PPP2R1A, PPY, SSH1, KANK1, ST7, CASP2, MTX2, GATC, ENTPD7, GNAO1, SLC45A3, SLAIN1, TCF12, ATP1A3, ZNF226, STYX, TCTN1, IRS2, ZC3HAV1,
FLT3, DLL1, TMX2, USP20, PSMG2, NKAIN1, SEC23IP, ITPRID2, PRTFDC1, BMP1, PIP4K2A, SLC16A6, MAP3K9, TUBB, HSD17B7, ANKH, MTERF4, PDCD6, CXCL1, PLPP3, AKAP8L, MIMS2, NUDT16L1, AHSA1, C11orf96,
MYORG, PCLO, ZMYND19, SNX11, PLPP6, PATL1, ZCCHC10, TRAPPC13, BMAL1, CFAP69, LARS1, CPAP, PCSK6, DUSP4, QTRT2, SGTB, CD248, DDX21, CHD8, OSGIN1, PNPLA3, ZNF574, TSN, MROH1, TRBJ2-2,
HOXD8, COA8, MAN2A2, SRRD, ZSCAN5A, CCDC6, TCP11L2, HAUS4, ENTPD5, TFG, SH3BGRL, SUFU, FKBP8, MBOAT7, SUGP1, METTL8, HIPK3, OSER1, CITED2, NOC4L, NUDT4B, FYN, MTBP, DLEC1, CDK13,
HNRNPF, AP5B1, RPL39L, MTRR, SLC29A1, FNDC3A, SLC25A35, APTX, SPATS2, FGD6, INTS5, NIPSNAP1, SCN9A, BAG4, RRAGB, APOL2, ANKIB1, LMTK3, PTK2, NSUN6, GRB2, RPRD2, MUCL1, TPRKB, CHD4,
SLC38A1, CLSTN3, PIAS2, HIF1AN, TSLIG1, SPATA32, GGA3, UQCRC2, ZNF45, DDI2, MMS19, SLC24A1, TMEM109, EEF1D, ATP5F1D, GPR137B, P3H1, ENY2, SYN1, GTF2F1, OTULIN, PLK2, C1orf174, UQCC1, CRB2,
ACE, WRAP73, PCGF3, GNAS, DNAJB2, TLCD3B, PIGH, CCDC66, ALKBH4, SFT2D3, MRPS34, ARF4, PPP2R5D, ZNF420, MFAP3L, EEF1AKMT3, PFKFB1, S1PR3, ADGRB3, RAB11FIP2, YTHDC2, APLP2, RPS29, SLC12A2, SSRP1,
IFT56, SCAF1, SH3PXD2B, ZNRF2, VPS9D1, TRMT5, CBX8, MTCP1, COPG2, UQCR11, BRIX1, TRIM39, COX20, SLIRP-OT1, GOLPH3, CHMP7, ZCRB1, APOBEC3D, GPATCH8, CHMP1A, SREK1, MARCHF8, FOSL1, ATP13A4, RASSF3,
ETV1, KGD4, GALE, DNAJB13, POLK, ATP5F1E, LRBA, TRIM38, TACC1, PRCP, MIS18BP1, SETD1B, CCDC194, ITGA10, CLK4, CERS5, TFCP2, CLTA, CAMLG, NAXD, SIVA1, NEMP1, SLC48A1, RFC3, PPIE,
ACOT11, CDH23, ENOPH1, EFNA1, RETNLB, CPEB3, GRIPAP1, CDC14A, PPA1, SPAG9, EIF2AK3, PACSIN3, DENND11, PRKCA, ZSWIM3, CGRRF1, MRPS30, UTP6, NRAS, PHLPP2, XPO6, EIF2AK1, ARL6IP4, GLMN, RPP30,
KATNB1, GPANK1, CSTF1, ADAM10, TRNT1, H2AC20, DLG4, SERAC1, SNRNP48, ARFGEF2, MAPKBP1, ZC2HC1A, ZNF75D, SLC19A1, TXNDC9, UBXN4, ZNF610, SAXO2, SLC7A6OS, ZNF138, SERINC2, FERMT2, DPYSL2, ZNF837, MYLK4,
MICAL3, TTI2, AACS, MIER3, ZNF2, ALG12, SKI, CHPF2, SNX19, B9D1, H2AC18, DDA1, SREBF1, APBB1, ASDURF, IQSEC1, SLA, PROSER2, DNAJC10, LMAN2, HACD1, NPLOC4, ATP6V0A2, RGS3, ZFYVE28,
MRPS28, CADM4, URB1, MAGED1, RUFY1, DCK, ZNF273, PHOSPHO1, CCDC18, DLX2, ARL4C, PRKAR2A, SUPT6H, ITGB4, MICB, PI15, FTO, EIF4E2, VHL, JTB, IL21R, LITAF, TAF15, SCNM1, WAC,
RP9, ALG11, NFATC2IP, GBA2, FOXC1, ZNF800, AIRIM, PHETA1, KCNJ10, SOX1, IP6K1, ZNF286A, LRP8, TLK2, APPL1, URM1, UPRT, RDH5, KAT8, PSORS1C1, NHSL1, MRPL1, MTM1, ZBP1, BCL11A,
HES1, CNTNAP2, GPAA1, MED7, STK11, PTPN22, ZNF878, YBX2, MZT1, JAKMIP1, INTS13, NHERF1, MEIS1, SMURF1, DNAI7, DEPDC5, RAD9B, CTNNB1, UBE2J1, SLC4A8, CHURC1, APOBEC2, RPL13A, MRPL2, TUBGCP3,
GADD45G, MCM6, BABAM1, PCNP, NAALADL2, POLR2I, CPLX1, CHURC1-FNTB, SESN3, TOMM40L, ITPA, ENTREP3, PLEKHA2, DEPP1, H2BC13, RB1, ZNF473, SEC22B, SPTBN1, RPL15, USP53, UQCRH, AAGAB, OASL, ARHGAP44,
HIPK2, NDN, POLB, DAGLB, CIT, KLHL21, EVL, HDHD2, RHOT1, COG3, NAA20, DNAJC3, TFDP2, RAB11FIP5, FAM218A, MLX, ZNF669, PLK1, CPSF6, ATG13, NFKBIA, CACNA2D2, RPE, IFT81, GTF2H5,
PLCD1, MBD4, TGOLN2, MLLT3, FDX2, NDUFA5, DOP1A, SELENOH, CHIC2, RPL27A, MUS81, SPAG17, NT5DC3, TESK2, TRBJ1-2, INTS3, FAM149B1, GCC1, MLEC, LSM12, RPL36AL, WDR6, HSD17B10, ZMYM1, RAB23,
GHR, AKAP1, RNF19B, EGLN2, LCA5L, FASTKD2, DLGAP5, ABHD11, CDKN1B, NUP214, CAB39, PPCS, SOS1, UXS1, RC3H2, IGF1R, CHCHD4, CAMSAP2, VMA12, IPO11, NOLC1, EIF4G3, ZBTB37, ICAM4, FSAF1,
TOB1, TAPT1, CLIC5, CLASP2, ZBTB39, BBS7, B9D2, TLR10, NBEA, AK2, KRR1, RBM28, EIF1AX, KLHDC8B, IGHV3-7, MARK3, SLC4A5, NUDT15, FBF1, ATP6V0D1, TOMM7, SEMA4D, LMAN1, GALK1, ZNF248,
PPIL3, PDRG1, TRIM21, DACT1, IKZF1, ZNF449, NATD1, EMID1, TUBGCP6, HSPA13, CLDN6, SELPLG, ZNF557, CDKN2AIP, NPIPB2, DRC9, HMG20A, SPAG5, ZNF787, ZHX2, STARD5, DNAJC21, ITGB3, SUGCT, NUP50,
SLC35A5, C14orf119, EXD3, PRR7, LRRC8B, TOMM34, ARPP21, SLU7, EHMT2, ALDH16A1, YWHAZ, CXCR4, SNX22, GPT2, TIMM10B, PPP1R14B, KIF23, TAF13, RTKN2, GHITM, AFAP1, PIK3CD, ERO1B, TRAF5, CCT8,
CDC50A, MBOAT2, PMEL, DTX3L, MGMT, MEF2D, KLC1, FBRSL1, IFIT1, C2orf15, TTC9C, NRBP1, RAB33B, ORMDL2, MCL1, ZDHHC8, ASPM, ZNF799, SEC61A1, SWAP70, EML4, MARCHF7, CD46, MLYCD, PDHX,
POLR2H, FAM229B, ZNF778, LACTB, DNAAF3, ARL6IP6, MMUT, DOK1, DCAF8, DOLK, PALB2, TOP2B, WDR31, PTTG1, BBOF1, PYROXD2, FCHO2, PRADC1, LPIN1, ANKRD13A, SENP3-EIF4A1, THOC3, STRADA, INKA1, OPA1,
APOOL, CTNNAL1, RCAN3, DNAJB14, PREB, NUCB2, C5orf34, ZNF576, SP2, SLFN11, SYDE2, SH2B3, RITA1, GLRX3, BRD10, H2AC4, MTX3, IFNGR2, MRPL50, CCT3, EPS8L1, NUS1, COQ10B, ST8SIA4, FIG4,
SRP14, C22orf39, KIF18B, TEX9, DBNL, L2HGDH, ABCG4, ST3GAL2, CRADD, NDUFS8, C1orf105, UQCR10, JOSD1, SPATA1, SINHCAF, FN3KRP, ZBTB25, ZMAT1, KIF27, SLC35B2, GSE1, PGBD4, GALNT2, ESRP2, BCLAF1,
CCND1, MAP3K3, GPBP1, ITPR2, LSM11, PDE6D, TARBP1, PUS1, BLTP2, GOLGA2, MMD, ZNF563, PTPRN, C1orf232, ACD, RAB11FIP1, CDC27, ACADM, SATB1, PLEKHM1, FRMD4B, TSG101, RARG, SLIT1, GTPBP3,
TOR1AIP1, THY1, DECR2, DYNLT1, EXOC6B, PARD6B, NCSTN, SLC35F2, ZNF681, UFD1, BATF, GIPR, ITGA3, SPHK2, RBBP4, TTLL6, CD69, ZNF426, FOXRED1, SRF, SYNJ1, CEP43, ZNF572, CXXC1, PET100,
CYB5A, IER3IP1, ZNF839, RAD1, ASL, ABHD14B, SCYL3, F11R, ARFGAP2, NFKBIL1, SELENOK, TMTC4, ANKRD17, PDGFA, CTDSP1, GPR101, DAP3, CD22, ACYP1, ICE1, DNAJC11, CLP1, PITPNA, PXK, PHOSPHO2,
TPMT, HTD2, WHAMM, MNMIP1, TNFRSF14, SQLE, CEP128, LPAR5, PGAP6, NUDT9, SLC35D4, DLG2, TMOD2, FAM110C, ETV4, ZBTB5, PAQR3, EML5, PLAG1, CA5B, SNAPC5, SNRPG, TPM2, FBXO36, TUBB4B,
TCP11L1, MAPKAP1, CSF3, GPATCH2L, SAMSN1, SCD, TOP6BL, SLX4, CRTC3, USP46, CRTC2, IRF3, WDR3, BBS9, SLC25A21, NEK2, MSANTD2, SDR39U1, PTPN12, NUDT5, SMU1, SLC35B4, SARNP, NDUFA8, RPL10,
GPKOW, CWC27, NAP1L2, CNTN3, EP300, ZNF134, SF3B3, BTNL9, CLN6, TLN2, SLC25A12, ZNF740, RPL3, BORCS7, ZNF460, FASTKD3, SNRPE, DSCAML1, PCDH9, GPR107, EXOC5, ADAMTS1, SERINC5, WIPF1, LMNB2,
SLC25A25, NIT1, SSBP1, RNF6, LIG1, PKIG, ADIPOR1, CAMTA2, MARCHF6, SAP130, FAM167B, SLC27A4, RABGEF1, SIRT6, SH2D3A, SGSM3, AEBP1, FGF7, TXNDC15, MRPL46, SKIL, VSIG8, PTMA, METTL27, LRRC57,
MOSPD3, PGM2, ENDOV, GPHRB, FAM120A, ZNF490, ZNF517, DENND10, SLC25A13, SH2D6, FKBP14, DNAJB12, DBT, MICU1, SENP7, ATP5MC1, HAUS2, SRD5A3, DTD2, SLC35G6, MLLT10, P2RY8, C14orf132, TMPRSS3, LYSMD1,
STK24, RHEB, ZCCHC14, PPP6C, CZIB, AKAP3, PPM1N, USO1, TRAV8-6, NDRG2, SLC41A2, GNL1, TMED7, HHLA1, TMEM237, SGMS1, PPHLN1, NPHP1, GOLGA4, LOC441493, ZNF165, SNX8, BLMH, PARL, FAM199X,
GLCE, CEP170, BORCS7-ASMT, LRP2BP, NFIC, TMCO6, SNTG2, TDP2, GFRA1, H2AZ1, CES5A, WDR24, RNASEL, CAND2, NR6A1, SCLT1, PGAP1, RAP1GDS1, ZFP14, SCRN1, SLC43A1, ATF7IP, MRPL58, PJA1, SQSTM1,
STAG1, LONP2, TMEM160, IL2RB, DUSP2, PPP1R9B, ATXN1, NFE2L1, TMED3, RPL23, RNF113A, MAP4K1, DCAF4, PSD4, DAZAP2, SRCAP, TOR1B, CCDC59, LGALSL, ISG20, MAIP1, HCLS1, ATP6AP1L, MKI67, SYNE1,
GLS, OSBPL7, TBC1D13, CCDC116, SPACA6, PPM1E, EIPR1, RCOR1, HIRIP3, TENT5C, ZSCAN18, TMEM71, OSGEPL1, ATG3, PRND, STXBP2, C17orf100, NENF, WWC3, PRKCI, ZCCHC24, RFT1, MRPS5, TBC1D16, PTPRJ,
PTPRC, TAGLN2, AKR7A2, CHIC1, IGF2BP3, SLC12A6, RNASEK, IMP4, SPG11, GLO1, TOE1, RASA3, MNAT1, CHAC1, C1orf52, DYNC2LI1, EXPH5, ASAP3, SLC25A6, BCAR3, MRPS6, ZDHHC2, UBN1, H2BC18, ZFP90,
AP5M1, POLG2, SORD, ABCD1, FBXW4, PDHA1, RFC4, SRXN1, ATPAF2, ZAR1L, ADGRA2, ETFBKMT, EEA1, TVP23B, APPL2, DPP9, SMC2, FAM107B, EMC6, PLEKHA1, ZBTB43, TRAPPC9, SRRM5, CASKIN2, HIBCH,
GIT1, TMEM129, ZCCHC4, CIAO2B, LRP5L, ZRSR2, FBXO28, IL2RG, BRIP1, CD27, CIZ1, TAS2R16, SSC4D, ELMOD3, LDHA, SEC13, PEX19, ACTR3B, ZMYM2, ITGB1BP1, ZMYND11, PLAT, ZBED11, RBMS2, ODAD1,
CD2BP2, UTP3, LMO7, RBM48, ZNF320, RBM34, BTG1, APIP, LBH, PEA15, LTA4H, LCP2, STK17B, DLG1, ZNF672, ITSN2, POLR3H, PKIA, ADO, BRD4, H2AC7, IL5RA, NLRP3, MVB12A, G6PC3,
RPN1, SCMH1, TRAV2, PGP, TMEM253, TIMM21, CSTF3, SSX2IP, CMC4, POLR3D, NCOR2, NCAPG, NET1, ISLR2, PEBP1, SH2B2, TSC22D1, ZNF83, RASL10B, ZNF250, FAM131C, ACYP2, TAF12, TUT4, PINX1,
ZNF614, TAF2, TRMU, TTF2, MTMR10, DCAF5, GLRX5, DYRK3, UBE4A, WASHC3, IVNS1ABP, PSMB9, HSF2BP, GPATCH1, ZBBX, ISG15, RGS22, NSMCE2, HUNK, CARM1, R3HDM2, BDH2, FIS1, C1QBP, TMX3,
EHD1, HARS1, CCAR1, PLCB3, DUSP3, TMEM91, SMAP2, P4HA3, TANGO6, MRPS35, PPP1R16A, SCUBE1, CCDC14, HCST, KCNH8, HAGH, ERCC4, C2orf92, DNPEP, ELAC2, VCAN, INTS8, RGS1, LGALS8, OXNAD1,
NME4, CENPF, FAM227B, GRIN2A, KCNK5, GPRIN1, TICAM2, RGS6, SH3PXD2A, UQCRC1, WWP2, CYTH1, TRMT44, AVPI1, DPH6, AKAP8, LIME1, ACAP2, CHI3L2, PLOD3, CUL9, OCEL1, TMEM167B, DNAJB6, CITED4,
ZDHHC13, C1orf53, MTIF2, SPOUT1, PLEKHG4B, IFT70A, TFIP11, CACNA1G, IFIT2, ECH1, TMEM128, ZNF547, ZNF280C, MTCL1, NR2C1, AXIN1, SDF2, SLC16A14, GUCY2D, UBL5, TJAP1, POLE4, SNX10, CHCHD6, GLB1L3,
GSTO1, FIBP, SYTL3, NCBP3, ZNF512, SAMD9, CTDSP2, PWWP3A, DUSP13B, TBCA, WBP4, RASD2, SLC35A3, QRSL1, CLCN5, SNRNP25, PELI3, KIAA1328, HEXIM2, PGLS, MTSS1, IFNLR1, ARHGAP5, CCNQ, OPN3,
SNRPD2, TMEM45B, PGAM5, BRSK2, PTPN9, SLC35E4, BTBD3, SIAH2, SOST, ZNF32, VAMP2, TRAF7, ZNF569, SRSF8, CCNL2, USP8, EXOSC3, NOXA1, KCNN3, GEN1, POLN, IDH1, NKTR, CKAP2, CWC15,
ZC3H12D, HMGCR, HSPA14, HECTD1, MRPL34, CCT6A, KHDC1, PALM2AKAP2, PBXIP1, ATP6V0A1, MBIP, POM121C, ABCC1, USP24, B4GALNT1, USP22, EBF2, KLHL5, GSS, CWC22, MPND, SAYSD1, DDX60, ZNF746, ZNHIT1,
ZBTB6, MGAT4A, UGP2, OARD1, ZNF395, PXYLP1, SHMT2, YWHAG, LARP6, ZSCAN2, KPNA3, YPEL2, RBL2, MAP4K2, PDE2A, ZMAT2, CBLB, COXFA4L3, AK4, ABHD13, DRAM2, TTC17, RBM11, FAM111A, PAN3,
FANCL, PLCL1, CCDC88A, TMEM107, CDH17, SUPT4H1, ZBTB10, ATRIP, C4orf46, AGTPBP1, RNF40, SPCS1, MCU, POLD3, WASHC4, MOB3A, HACL2, HMGXB4, LRRC8A, RNASE4, KIF5B, SKP1, YIPF5, FBXO30, ABCA3,
EIF3G, CNTROB, MRGPRX2, MICOS10, SPSB4, LRRC47, VAMP7, KCTD10, CDK5RAP1, ARHGEF39, DOCK9, C2orf42, IFIH1, COASY, CPTP, RNF26, PPIL2, TRMT112, FAAP20, UCHL1, ANKS6, FRA10AC1, ARMC7, CXCR3, VDR,
KIF18A, PSRC1, TCEANC, FAM219A, ZNF423, CLCN3, ACADSB, HARS2, ACP2, SAMD10, METTL16, RECQL5, ATXN7L3, TRDMT1, FIRRM, KLHL20, SUPT16H, GGA2, TRAPPC6B, DHX15, COA5, FOXP1, TREML2, SPAG8, BPHL,
ZNF695, SPRYD7, TMBIM6, RRM1, CYP4V2, ACBD3, YWHAB, RNF43, KANSL1L, NCBP2AS2, H1-10, DNAJC14, BCORL1, ART4, DNM1L, OGFR, FMO5, ANKZF1, MDH2, LRP10, SEC62, RGS5, CCDC83, TMEM208, DNAAF19,
REEP2, FBXW11, ZBED1, PRKCQ, SLC67A1, TTC39B, ZC3H7A, NARS2, H2AC14, CA10, C19orf53, TTC7B, UMAD1, AURKB, CCNF, PDPK1, MFSD11, IDH3G, IL12A, PIK3C2A, MARCHF5, FBXO5, DMTF1, FAF1, MPPE1,
CA8, NMRK1, CADPS2, PC, ZNF540, HPS1, PPIB, FRRS1, PNISR, MPLKIP, ATG4A, UBE2Z, GPR108, DNAJC8, ACAD8, GSK3B, PIK3CG, HELQ, CHORDC1, MAPK11, RAC1, TEX261, IGSF9B, MOV10, METTL2B,
GLRX2, AKIRIN2, RILPL1, LDLRAD4, CALCRL, EIF4ENIF1, MOSMO, KANTR, TATDN1, ZNF345, POLR1E, MINDY1, PARP14, PARP1, VPS72, TESMIN, CC2D1A, TBL1X, TNFAIP1, ANKS3, HEATR6, ITGB8, ADAP1, ZC3H15, RBM5,
SLC7A5, MARF1, CIAPIN1, FAM13B, PRPS1, SPACA5, APLF, FBXW9, H2BC14, DIABLO, HADH, ACADVL, HAUS6, WAS, RIOK3, NDUFA11, RPS13, DOP1B, ODAD4, GGNBP2, CSRNP1, HELZ2, FRMPD1, DGCR6L, DGKQ,
MORF4L1, C11orf24, TOGARAM2, BLOC1S2, THADA, ZNF230, ASNSD1, ZNF670, BCAP31, RRM2, TMOD3, VAV2, PIGX, CFAP73, ZWINT, FBXO32, EVI5L, BPTF, DAD1, PANK4, CDK1, ZNF407, TERF1, ZFYVE16, CORO1C,
NELFCD, CALM2, DHPS, SNX18, CYCS, PPT2, PPP2R5C, FANCM, SYNGR2, COL16A1, YY1, ATP11C, ILDR2, ACTR1B, DMAC2, LRRC14, ARAP2, AGO3, HMCES, PRPF31, PI4KB, SNX13, NTMT1, ADRB1, GCA,
SANBR, POFUT2, MED14, HCFC1, GRIN2C, ARL6IP5, ASF1A, RALGAPA1, ZNF347, LIN54, KIAA1549, RABIF, ANAPC4, TNPO2, SLC26A11, SF3B6, ETF1, RRAGD, ADGRE3, UQCRB, ZNF696, PJVK, FRY, EFEMP2, DHRSX,
UBR1, MEF2A, TBCK, MBTPS2, SELENOF, MEN1, DOCK10, NAGPA, FBXO48, CCNT1, RPSA, SLC61A1, MCTP1, RHOBTB3, TRIM32, GPR3, TMEM86A, SYCE2, METTL2A, CLIP4, KHK, INPP5K, HSD3B7, CCNK, SNRPD3,
CRYGN, ETNK1, ACOX3, DNM2, BMP8B, MAT2B, SIDT2, IGF2R, CCDC88C, CEP41, ICAM1, ATP6V0E1, TBC1D25, ZNF780A, POLR1A, PSMD3, ZSCAN9, ZNF25, TTC28, EVI2B, SEC11C, ORAI2, SFI1, DCAF6, TP53INP2,
CTSC, CENPBD1P, LRRC23, CYB5R5, ELP3, SPTSSA, ANKMY1, CDKN2C, SLC1A5, CPEB2, MGAT5, MARCKSL1, GNAZ, MAN2C1, CLSTN1, LTV1, CATSPERE, PGS1, TMSB15B, DECR1, AVEN, MRPL4, FOXN2, TUBB3, LYSMD4,
SLC25A45, TM9SF1, RAB1B, PPIL1, MOSPD2, PPP3R1, RUSF1, UVRAG, TXNRD1, NOP2, USP33, SAE1, LMO1, CHCHD3, FSBP, ARL14EP, TEX10, NOTUM, YIPF4, FAM234A, NEU3, MKKS, ATG4C, TSPAN17, PUS10,
INO80, GPR17, SCARB2, NDUFAF4, STKLD1, ASB13, ELMOD2, STEAP1, COPA, RAB13, TRAM2, TPM1, EIF3K, CCNG2, SF3A3, ATG2B, ARG2, HNRNPUL2, TOR3A, B2M, ABHD8, IFT140, CRISPLD2, TECPR1, PLEKHG4,
ZNF593, TESK1, NFATC3, CACNA1S, ZBTB24, RPS5, SPRED2, NGRN, USP16, ADAMTS6, ANGEL2, DDX59, ATP5MC3, CST7, RAB15, RAB3GAP1, WDR17, MOGS, JCHAIN, BEX2, TEAD2, CHTF18, QPCTL, ST3GAL1, ZNF788P,
CCDC47, DERA, FTSJ1, PVR, TMEM94, EIF3H, RAD54L, TUFM, AASDHPPT, CREM, ZNF33A, ZDHHC3, ATP5MC2, SEC24B, MPV17, SUV39H2, RPS15, PRDM11, ZWILCH, ICAM2, ATP13A1, CASP8, RUBCNL, CCDC142, ORC6,
WDR11, ING5, ASGR1, SLC2A4, KIAA2013, RAB28, ENPEP, ZNF211, HIF1A, PGAM1, RNF125, ZC3H11D, KATNA1, PPP1R2, TMTC3, ZFYVE1, NFX1, KICS2, RABL2A, PPFIBP1, ARHGAP33, RPL11, CDC20B, GLOD4, E2F4,
CTNNA3, OCIAD2, FURIN, CCDC9, OXR1, PER1, KATNBL1, ERVK3-1, NEDD9, BRAP, ARHGDIB, MEAK7, MYL12B, FAM3C, MYH9, RAB26, RPTOR, FAM227A, NDUFAF5, CHRAC1, DPYSL5, MBNL2, ANGPT1, DNAI4, IDS,
LRRK1, TBC1D22A, OSBP, LIN28A, ZNF24, NDUFAF8, SAMD13, ITPKA, DUS1L, TBC1D10C, KIF3B, MEX3A, RFPL2, RNF146, ADK, AQP7, FAM162A, IRF2BP1, BRD1, RNF19A, LNP1, GLT8D2, SLC25A19, CAD, UQCRQ,
E4F1, CRYBG3, CNTRL, GIMAP7, MARCHF4, DERPC, NXT2, PIKFYVE, IFT20, IGLL5, SLC6A20, ELMO1, STX6, ALDH18A1, MAPK1, NFIA, PPID, TRIM9, ZFP91, GDF9, ENO1, ABHD16A, API5, TNRC6C, ATXN2L,
COMMD8, PBK, TOP1, JADE2, DRAM1, USP54, ENGASE, ANAPC5, NFKB1, ARK2C, ADA2, ATG14, APC, FOXK2, GMPR, USP44, LYAR, NUP43, DAPK1, TMEM8B, PBX2, ERLIN2, USP51, ZNF772, RP2,
THYN1, MED16, MAPK7, LRRC41, MRPS18C, PRKACB, TFB1M, FAM91A1, CIMAP3, HOOK3, TNPO3, EIF2B4, USP1, KIAA0319, SRPK1, DZIP1L, AKT3, TEPSIN, DENND6A, PRPF40A, LSM4, MTSS2, TRERF1, ASPNAT, SLC4A11,
GRAMD2A, GNPDA1, DAPP1, SPATA7, DMC1, TMEM209, PTPMT1, ECE1, KIAA1671, NELFB, SNX1, DRAP1, KIF2C, AKAP5, RDX, ORAI1, ZNF410, EEF1AKMT4, MPZL3, SOS2, OR52E4, EIF2A, RPS8, CPSF3, APEX2,
TRAPPC5, RNF34, CASTOR3P, TNFSF4, STAT1, DNPH1, KLHL22, CNIH1, PSMC2, NAMPT, EIF4EBP2, NUP54, WWOX, KPNA6, ALKBH3, PKD1, E2F6, ZSWIM5, DYNLRB2, STRIP2, DORIP1, ABCC10, IL10, MFNG, TRRAP,
ADISSP, DNAL4, MRPL28, RASGRP1, CDKL5, TBC1D7, STX1B, YIF1B, SUB1, C9orf43, TBC1D4, BDH1, DRG2, ATXN7L3B, URI1, CALM3, SERINC1, COG7, ADAP2, ANXA11, BOD1L1, L3MBTL2, SOWAHD, CD1C, SFXN2,
OSBPL5, MPHOSPH6, CREBRF, COMT, KLHL4, REEP3, UBE2T, NOPCHAP1, ALOXE3, LRRC61, MCCC1, LIPT2, C3AR1, KLF13, USPL1, RWDD1, GORAB, VWA5B2, GTF3C1, GMCL1, PHAF1, GLA, NAF1, RAD9A, RIOK1,
AAK1, USP27X, F2RL2, CCND3, MAST4, PRORP, PAX9, PLEKHA7, CRY2, SLC30A1, ACAA2, LLGL2, ECHDC2, MRPS18A, YWHAQ, PI4K2B, OTUD7B, PDIK1L, FOXO6, UBOX5, SPATA31F1, RNPEP, YTHDF3, STAP2, DEGS1,
DSCC1, TSLIG2, DTYMK, HNRNPH3, PRDM10, TGFBRAP1, ZFAND2B, COPZ1, DYNLRB1, SNX25, ZNF709, SALL2, ARHGAP22, STT3B, ZSCAN26, GLDC, ARID5A, DOHH, SPATA17, C6orf120, TCP1, TSPAN3, NEK4, SRP9, CELF2,
CALR, PANK3, SLC22A4, TIMCC, TMEM9, HSPH1, FNTA, NUP93, TTPAL, MRPS22, SGO1, ACTR8, HLA-F, AASS, CTXN1, INIP, AP3B2, DCTN3, ELL2, MRPL12, ATP13A2, FUT6, NME1, PPP1R3E, SLC37A3,
SECISBP2L, CEPT1, CLSPN, HABP4, ZKSCAN3, TMEM266, BAIAP3, SLC9A5, TCEAL1, PHF20, RPA3, PDGFRA, MAP4K5, CS, CCDC121, EPHB2, CKS1B, MAK16, ATXN3, PMPCB, COMMD9, PKIB, ETV5, VPS13D, ILF2,
POGZ, SCG2, CD99, SMAD5, HELB, CCS, RPS9, FAM174C, RAF1, TDRD7, PPAT, TMEM38A, RAB11FIP3, SPNS2, DHRS4L2, ACO2, MYDGF, CCDC124, CEP85L, ARHGAP32, MYO9B, PPP1R11, INTS6, TRAV9-2, IPO9,
LYRM9, COMMD7, CCDC43, CEP19, IL6R, TAF4B, RPL17, TRIP12, SLAMF7, IGFBP7, SREBF2, KAT6A, PAFAH1B1, TBX10, GSK3A, HSPA5, TTC21B, SC5D, SMIM10L1, DNAAF11, TRAF6, ZNF354B, NIF3L1, PPM1F, ZBTB14,
SETD9, C1orf159, TICAM1, ZFP36, PAM16, MOB1A, SLC67A2, RECK, TAF10, RNF168, CUL2, SRFBP1, FASTK, P4HTM, SAPCD2, ADHFE1, ZBED8L, RUSC2, DHX38, RGMB, PRDX5, SOCS2, CISD3, TRO, PTPA,
PRRC1, SPPL2A, MED13L, EMC7, YAE1, RNF14, PLAC8, DEF8, SLC36A1, ZNF619, MAGI1, ZNF343, PLA2G6, HERC5, ABCD3, TMA16, LOC112694756, TIAL1, MRPL45, TPGS2, PPP4C, MMS22L, RHNO1, SPRR2F, SMYD4,
ZRANB2, SMPD2, HAUS5, RNF220, ARPC4-TTLL3, TOX4, TNK2, LIMS1, ZBTB4, NIN, AHCTF1, DHX58, MRPL9, PTCH1, DLST, TLR9, NTPCR, TMEM63C, FDXR, MOCS2, SDF4, DUSP28, KRT77, BABAM2, ARL3,
PHKA2, GFER, CEP126, SMARCD1, SLC35D1, HOXA1, DDRGK1, GDE1, NOD1, MORN4, CRK, RBL1, EML2, ZNF682, RPP38, ACTN4, TSLIG3B, SNX16, POLQ, AHI1, FOXD1, GSKIP, PPP2R3A, ARL6IP1, TMUB1,
RND1, KLF2, LRRC1, WWP1, DHX34, UBE2M, LYRM7, STT3A, CYP20A1, ARHGAP30, ZNF850, EBAG9, CRIPAK, AGL, RAB5IF, BCL2A1, TENT4B, SCAMP3, NKAIN4, FZD7, DMRT2, CCNY, DCLRE1A, ALS2CL, B4GALT6,
MTHFS, TRIP10, ZMYM6, H2BC11, STIMATE, VPS29, TAOK2, ZNF324, EP400, KDM1B, FBXO21, PKMYT1, TYW1, PTCRA, AGPAT1, TIMM8B, HAX1, PIGS, PBX3, ZNF589, DTL, RRBP1, SPIRE2, RTCB, CDK5R1,
DCTN2, PROX1, PICK1, FOXN3, CEBPZ, RPH3AL, TIMMDC1, KMT5C, RHBDF1, RAB24, UAP1, ZFAND1, KIFC1, BANP, MYLK, P2RX5, DLK2, CLIP1, HMGN3, SNAPC1, EIF4E, ESF1, PDAP1, RREB1, POLD2,
ZMAT3, BTBD1, AK6, FHL1, PCMTD1, HHIP, LGALS2, EIF1, TULP2, FER, GAMT, IMMP1L, RNF144A, OTUD3, NOL6, IPCEF1, C2CD4C, STK10, PFN2, OXSM, EFCAB7, APAF1, HYLS1, NAV2, PAK1IP1,
FKBP1A, CCDC127, SPINDOC, SBF1, ZNF275, DCDC2, AKAP9, ERFL, ECE2, ESRRA, DPEP1, SPSB2, NSMCE4A, DCTN5, SCN3A, MCM9, ZNF774, SGPL1, UCK1, MED18, FKBP2, PSAP, MYL11, MAGI2, RABAC1
